tachykinin neuron
Drosophila melanogaster, Alliance of Genome Resources curated wild-type expression

Neuron that expresses tachykinin (FBgn0037976).

Identifier: FBbt:00110030
Synonyms: Locusta tachykinin-like immunoreactive neurons; LTK-LI; Tk neuron
Parent terms: is a peptidergic neuron; is a neurosecretory neuron
Child terms with annotated genes: adult ipc-1 neuron (6); adult ipc-2a neuron (4); larval Tachykinin neuron of the central nervous system (2); adult Tachykinin neuron of the central nervous system (1)

Genes expressed here (2):
- Tk (Tachykinin): (third instar larval stage, immunohistochemistry) PMID:12541314; (adult stage, in situ reporter) PMID:26083710
- NPF (neuropeptide F): (adult stage, immunohistochemistry) PMID:26083710

Further genes annotated to more specific terms (6):
dimm ITP Lk Lkr nemy sNPF
